Gene list: MRC2
Species: Homo sapiens
Database: Harmonizome dataset Pathway Commons Protein-Protein Interactions
Description: mannose receptor, C type 2. This gene encodes a member of the mannose receptor family of proteins that contain a fibronectin type II domain and multiple C-type lectin-like domains. The encoded protein plays a role in extracellular matrix remodeling by mediating the internalization and lysosomal degradation of collagen ligands. Expression of this gene may play a role in the tumorigenesis and metastasis of several malignancies including breast cancer, gliomas and metastatic bone disease. [provided by RefSeq, Feb 2012] (NCBI Entrez Gene Database, 9902)
Link: http://www.ncbi.nlm.nih.gov/gene/9902
Set type: interacting protein
Association: protein-protein associations from low-throughput or high-throughput protein-protein interaction data
Measurement: association by data aggregation

Genes (3):
- FBXO6 (F-box protein 6)
- UBC (ubiquitin C)
- NDEL1 (nudE neurodevelopment protein 1 like 1)
